# histone H4 methyltransferase activity

Organism: Homo sapiens
Source: Harmonizome dataset GO Molecular Function Annotations 2023
Set type: molecular function
Association: gene-molecular function associations from curated gene annotations
Measurement: association by literature curation

Genes (14):
HEMK2 KMT5A KMT5B KMT5C NSD1 NSD2 PRMT1 PRMT5 PRMT6 PRMT7 PRMT8 SETD4 SMYD3 SMYD5

Link: http://amigo.geneontology.org/amigo/term/GO:0140939
